Organism: Homo sapiens
Source: DSigDB
Evidence: PubChem bioassay activity

Targets (4):
- ESR1 (estrogen receptor 1): Potency 4.7716 uM; Ratio Potency (uM) 6.48625 uM
- TDP1 (tyrosyl-DNA phosphodiesterase 1): Potency 0.0094 uM
- AR (androgen receptor): Potency 0.6007 uM; Ratio Potency (uM) 0.700369 uM
- PPARG (peroxisome proliferator activated receptor gamma)

Compound: GEMCITABINE HYDROCHLORIDE
